# SUDHL6

Organism: Homo sapiens
Source: Harmonizome dataset CCLE Cell Line Gene CNV Profiles
Set type: cell line
Association: gene-cell line associations by copy number variation of gene across cell lines
Measurement: copy number variation by microarray

High copy number (1066):
TNXB, AK9, DIRC3, TYW1B, DCDC2, LRRTM3, FIG4, LAMA2, MAGI2, KLK15, LINC00336, GGNBP1, BAK1, SYNGAP1, PHF1, CUTA, ZBTB9, MIR5004, KIFC1, CTNNA3, EIPR1, OCM2, EPO, ZAN, PRSS16,
H4C9, LOC100270746, H2BC11, H2BC12, H2AC12, H2AC11, MIR3143, LINC00240, GNAQ, RPP40, ECI2, PRP4K, FAM217A, PPP1R3G, FAM50B, TEX56P, MIR3691, LYRM4, IP6K3, HLA-DQB2, HLA-DQA2, UQCC2, LOC100294145, LINC01016, LEMD2,
MLN, HLA-DPB2, HLA-DMB, MIR219A1, HSD17B8, HCG25, VPS52, BRD2, HLA-DMA, SLC39A7, RING1, HLA-DPA1, HLA-DPB1, HLA-DOA, WDR46, COL11A2, RXRB, DAXX, PFDN6, B3GALT4, RGL2, RPS18, ZBTB22, TAPBP, ITPR3,
F13A1, NRN1, SSR1, SNRNP48, DSP, ABT1, MIR1275, HMGN4, ZNF322, SPDEF, PACSIN1, RPS10, TAF11, FAM86HP, BMP6, SNRPC, TXNDC5, GUSBP2, SMIM29, HMGA1, GRM4, NUDT3, RPS10-NUDT3, MIR4645, TMEM14B,
TMEM14C, MAK, HCG11, LOC285819, BTN1A1, PXDC1, BTN3A1, BTN2A2, BTN3A2, BTN2A3P, SYCP2L, BTN2A1, HULC, GCM2, SLC35B3, LOC100506207, FOXQ1, SERPINB1, LINC01600, FOXF2, GMDS-DT, WRNIP1, FOXC1, SCARNA27, EEF1E1,
BLOC1S5, EEF1E1-BLOC1S5, PIP5K1P1, H3C8, H2BC10, BLOC1S5-TXNDC5, H4C8, HFE, H2AC4, H1-2, H1-6, H4C3, H4C7, H4C6, H3C7, H2BC9, H3C2, H2BC4, H2AC6, H4C2, TRIM38, H1-4, H1-1, H4C1, H3C1,
H4C4, H2BC6, H3C6, H2BC5, H4C5, H3C4, H2BC7, H2AC7, H1-3, H2BC8, H2AC8, CDYL, H3C3, H2BC3, ALG1L2, IRF4, PSMB9, TAP1, PSMB8, TAP2, PSMB8-AS1, ZNF391, ZNF204P, VN1R10P, POM121L2,
MIR548AI, LY86-AS1, SERPINB9, SERPINB9P1, TUBB2B, SERPINB6, LINC01011, TUBB2A, LOC100507194, BPHL, NQO2, HTATSF1P2, RIPK1, CTSLP2, ILRUN, KAAG1, MRS2, TFAP2A, TFAP2A-AS1, MIR5689, LINC00518, GCNT2, BLTP3A, HLA-DRA, BTNL2,
HCG23, SCAND3, GPX5, ZSCAN23, GPX6, BTN3A3, ELOVL2, MYLK4, ELOVL2-AS1, NRSN1, MGAT5, ACYP2, H2AC2P, H2BC1, H2AC1, SLC17A4, SLC17A1, SLC17A2, SLC17A3, SCGN, HLA-DOB, GMNN, C6orf62, LOC285768, ZNF184,
RREB1, LY86, MIR4639, MYLIP, HUS1B, PSMG4, IL1RN, ZSCAN12, TDP2, MIR4432, LOC100130357, TBC1D7, GFOD1, C6orf52, ETV7, MAPK13, BRPF3, MAPK14, DEF6, ZNF76, LOC285847, FANCE, CLPSL2, RPL10A, TCP11,
MIR5690, ARMC12, TEAD3, LHFPL5, TULP1, PPARD, BNIP5, PNPLA1, SRPK1, ANKS1A, SLC26A8, ALDH5A1, KIAA0319, CFAP418-AS1, GPLD1, PAK1IP1, PXT1, KCTD20, STK38, GMPR, ZKSCAN4, ZSCAN26, NKAPL, ZSCAN9, TOB2P1,
LEPR, PGBD1, EDN1, TSBP1, HIVEP1, ERVFRD-1, TMEM170B, SMIM13, NEDD9, OR12D2, OR11A1, OR12D3, OR10C1, OR2H1, MAS1L, TRIM27, OR14J1, OR5V1, LOC401242, LOC100129636, ZNF311, OR2W1, OR2B3, OR2J3, RIPOR2,
RIOK1, ADGRF4, OPN5, RUNX2, H3C10, LOC100131289, H2BC13, H2BC14, H2AC13, H2AC14, H4C11, H4C12, H2BC15, H2AC15, HCG9, MUC21, MUCL3, CDKN1A, SRSF3, MIR3925, GABBR1, HLA-F, MOG, ZFP57, UBD,
HLA-F-AS1, IFITM4P, HLA-G, SNORD32B, OR2H2, LINC01015, LOC554223, HCG4, GUSBP4, ZKSCAN3, ZSCAN31, RNF39, POLR1H, PPP1R11, HLA-J, POLR1HASP, CD2AP, ACOT13, CD83, RNF182, MCUR1, NOL7, RANBP9, TNFRSF21, ADGRF1,
GTPBP2, LINC03040, LINC01512, VEGFA, JAK2, SCUBE3, ATXN1, STMND1, MUC22, FKBP5, SLC22A23, NFKBIE, MIR4647, SLC35B2, TMEM151B, HSP90AB1, DRC5, RBM24, TFAP2B, TFAP2D, MRPL14, ZNF165, ZSCAN12P1, TMEM63B, CAPN11,
ZKSCAN8, ZSCAN16, AGER, AGPAT1, PBX2, RNF5, EGFL8, GPSM3, NOTCH4, PPT2-EGFL8, PPT2, LOC100507547, PRRT1, FKBPL, ADTRP, CLEC18C, OR2J2, BMPR2, PTCHD4, ADGRF2P, GMDS, DTNBP1, OR2B6, H1-5, H2AC16,
H4C13, H3C11, SFTA2, VARS2, MIR4640, DDR1, GTF2H4, CARMIL1, RAB44, TEC, CDH7, LINC00907, PLA2G7, ANKRD66, SLC25A27, TDRD6, ENPP4, KDM1B, PPIL1, C6orf89, PHACTR1, CPNE5, SIRT5, MAD2L1BP, MRPS18A,
TMTC2, RSPH9, HCG27, PSORS1C3, POU5F1, TCF19, C6orf15, PSORS1C2, CDSN, PSORS1C1, CCHCR1, TPMT, NHLRC1, MEP1A, MIR586, MIR4642, SLC29A1, SPATS1, AARS2, HLA-L, TRIM26, TRIM40, TRIM10, TRIM15, TRIM31,
CCDC167, CMTR1, TBC1D22B, PIM1, MDGA1, MIR4462, HDGFL1, POLH, PGK2, CRISP3, CRISP2, PI16, RHAG, MTCH1, CMAHP, PRL, NBAT1, C4B, DXO, TNXA, WHR1, CYP21A1P, C4B_2, C4A, CYP21A2,
MIR1236, NELFE, SKIC2, CFB, SNORD48, EHMT2, HSPA1B, HSPA1A, HSPA1L, SLC44A4, NEU1, SNORD52, LSM2, ZBTB12, C2, SNHG32, VWA7, VARS1, SAPCD1, CD24, CLPS, H3C12, H2BC17, OR2B2, H2AC17,
CAP2, BAG2, RAB23, BEND6, RPS16P5, BCAS1, ID4, CYP39A1, ENPP5, RCAN2, MBOAT1, HLA-C, CLIC5, FAM8A1, LTA, NCR3, TNF, LST1, LTB, DEFB113, DEFB114, HCG18, HCG17, MDC1, NRM,
PPP1R18, TUBB, HCG22, DEFB112, DEFB110, LINGO2, CDC5L, EXOC2, TMEM108, HMGCLL1, RNF8, COL21A1, HLA-B, HCP5, MICA, C6orf141, FGD2, MSH5-SAPCD1, MSH5, CLIC1, MPIG6B, DDAH2, LRRC69, ZNF451, KIAA1586,
SOX4, CRISP1, ATF6B, DEFB133, MLIP-IT1, ADGRF5, HLA-DQA1, MIR5685, ELOVL5, PRIM2, KLHL31, HCRTR2, LRRC1, EHF, PRRC2A, SNORA38, BAG6, FLOT1, IER3, APOM, AIF1, BMP5, GPR39, MCCD1, DDX39B,
SNORD84, NFKBIL1, ATP6V1G2-DDX39B, SNORD117, ATP6V1G2, NUP153, MICB, HCG26, CLPSL1, TRIM39-RPP21, TRIM39, RPP21, TRIM6, TRIM6-TRIM34, GSTA3, GSTA4, TJAP1, LRRC73, DLK2, TTBK1, ZNF318, XPO5, POLR1C, SLC22A7, CRIP3,
ABCC10, YIPF3, CILK1, FBXO9, TMEM217, DST, SNX30, GFRAL, MIR548A1, LY6G6C, LY6G6E, LY6G6D, LY6G6F, ABHD16A, MIR4646, LY6G5C, LY6G5B, CSNK2B, GPANK1, C6orf47, CAGE1, HLA-E, GSTA7P, C6orf136, DHX16,
MIR877, ATAT1, ABCF1, PPP1R10, GNL1, MRPS18B, PRR3, UQCRB, KLHDC3, GNMT, CNPY3, PTCRA, MEA1, RRP36, PPP2R5D, PEX6, CUL7, MRPL2, RNF144B, GSTA5, DEK, GCLC, GSTA1, E2F3, GLYATL3,
GCM1, GLO1, KCNK16, KCNK17, KCNK5, SAYSD1, GLP1R, LOC100131047, DNAH8, SACK1B, DNPH1, SRF, CUL9, TYW3, CDKAL1, CASC15, EFHC1, PAQR8, TRAM2, LOC730101, TMEM14A, ZFAND3, ERG, PTK7, BTBD9,
SUPT3H, OR56A1, KLC4, KIF13A, TDRG1, LINC00951, APOBEC2, OARD1, TSPO2, TREML1, NFYA, UNC5CL, ADCY10P1, LRFN2, TINAG, IL17F, IL17A, MIR206, MIR133B, MCM3, MMUT, OR52L1, OR56A4, TREM2, KIF6,
CRYZ, PEX39, RPL7L1, SLIT2, OR52E6, OR52N2, OR56A3, OR56A5, JARID2, FARS2, SV2C, TREML3P, MIR4641, TREML2, FOXP4, MOCS1, DAAM2, NCR2, TREML5P, TREML4, TREM1, TBCC, ATP6V0CP3, BICRAL, PRPH2,
LINC01012, UBR2, MDFI, CENPQ, PGC, TFEB, FANCF, PKHD1, SLC17A6, TNNT3, PTCH1, ANO5, BET1L, CIMAP1A, FRS3, TOMM6, PRICKLE4, KCNQ1DN, KCNQ1OT1, IFT54, MRPL23, H19, MIR675, MRPL23-AS1, SYT8,
TNNI2, CTSD, IFITM10, CCDC179, SVIP, GAS2, KCNQ1, CCDC88A, ADAM5, TRERF1, GUCA1B, MRPS10, CD81, TSSC4, TRPM5, CDKN1C, MIR4298, FAM99A, TCTN2, LSP1, NLRP6, PGGHG, IFITM5, RIC8A, IFITM2,
BYSL, MED20, NKAIN2, LOC643387, HES6, USP49, DUSP8, PER2, KRTAP5-AS1, KRTAP5-4, KRTAP5-1, KRTAP5-2, SIGIRR, PKP3, ANO9, ABCC4, TAF8, C6orf132, GUCA1A, CCND3, LOC151174, ILKAP, IFITM3, IFITM1, PHLDA2,
NAP1L4, CARS1, SNORA54, MRGPRG, MRGPRE, MRGPRG-AS1, TSPAN32, ASCL2, C11orf21, SLC67A1-AS, SLC67A1, OSBPL5, SIRT3, FAM99B, SCT, DRD4, CDHR5, B4GALNT4, KRTAP5-6, OR52I2, OR52I1, TRIM68, PTPN5, PTDSS2, AGMO,
KRTAP5-5, KLHL30, OR51G2, OR51G1, PSMD13, OR51T1, KRTAP5-3, BRSK2, OR52R1, OR51F2, OR51F1, OR52K1, OR51S1, OR52K2, OR51A7, RIC3, OR7E12P, ZNF195, LMO1, ART5, RNH1, TMEM86A, TOLLIP-DT, HRAS, RASSF7,
LRRC56, LMNTD2, MIR210, MIR210HG, MUC2, MUC5B, TOLLIP, TUB, EIF3F, NLRP10, IRF7, CEND1, PIDD1, SLC25A22, CD151, RPLP2, POLR2L, CRACR2B, SNORA52, PNPLA2, TSPAN4, OR10A6, MUC6, CHID1, OR10A3,
AP2A2, TMEM80, EPS8L2, LOC171391, GATD1, OR5P3, DEAF1, TRIM21, CHRNA10, OR5E1P, ART1, RNU6-16P, SLC15A5, OR51E2, LOC283299, SPTY2D1, MISFA, UEVLD, TSG101, LDHAL6A, IGSF22, LOC143666, PHRF1, TALDO1, TPH1,
OR51D1, C11orf40, OR51E1, RBMXL2, ZNF214, OR52M1, NLRP14, TIMM10B, ARFIP2, OR6A2, OR2AG1, OR10A2, OR10A4, OR2D2, OR2AG2, RRP8, DNHD1, ILK, TAF10, DCHS1, TPP1, GVINP1, OR10A5, NUP98, OR2D3,
LDHC, MRPL17, OR52E8, KCNC1, MYOD1, HPS5, MRGPRX3, SAA3P, SAA1, TRPC2, SAAL1, HPX, SERGEF, MRGPRX4, LOC494141, SAA2-SAA4, SAA4, SAA2, ASCL3, ZNF215, SYT9, SNORA3A, RPL27A, SNORA3B, TRIM66,
OR52B4, RHOG, PGAP2, LIN52, OR56B4, AKIP1, C11orf16, SNORA23, SMPD1, APBB1, KCNJ11, ABCC8, MIR4686, TSSC2, GTF2H1, NCR3LG1, TMEM9B, NRIP3, OR7E14P, TRIM3, UBQLN3, UBQLNL, OR52H1, OVCH2, CYB5R2,
USH1C, DENND2B, OLFML1, MIR4687, OR52E2, OR52A1, OR52A5, OR52B6, TH, IGF2, INS-IGF2, MIR483, INS, IGF2-AS, OR52D1, IPO7, CNGA4, C11orf42, FHIP1B, OR52B2, OR52W1, LDHA, SCUBE2, KRT8P41, MIR5691,
STK33, MDH1, ZNF143, LOC644656, OR52E4, NUCB2, PIK3C2A, RPS13, DENND5A, MLIP, ADM, CAVIN3, OR51B6, OR51B2, MMP26, OR51L1, OR51B4, LYVE1, OR51M1, PPFIBP2, OR52J3, OR51Q1, MTRNR2L8, MIR4485, RNF141,
MIR4486, HBE1, HBD, NAV2-AS4, HBBP1, WEE1, OR51V1, HBB, TMEM41B, WDPCP, LUZP2, C11orf58, MAST2, CSRP3, E2F8, NAV2-AS5, MRGPRX2, ZDHHC13, OR51I1, IRAG1-AS1, OR51I2, CDKN2A-AS1, STIM1, AMPD3, RRM1,
OR51B5, MIR4694, LOC100126784, LOC100506082, PLEKHA7, HBG2, OR5P2, PCDHA10, CTR9, SNORD97, EIF4G2, IRAG1, SAMD9, TAC1, DBX1, HBG1

Low copy number (767):
DOCK6, KIAA1210, LRCH2, GUCA1C, ADPRM, SCO1, SNAP91, HOXD11, HOXD9, HOXD8, HOXD-AS2, HOXD12, HOXD10, HOXD13, EVX2, MED15, PABPC5, AKIRIN1, GLRA4, WT1, FOXA2, MRPL19, LNPK, WT1-AS, SASH1,
ABL2, MIR577, UGT8, NLGN1, GAR1, RRH, PITX2, ENPEP, MGST2, F8, CFI, CSTF3-DT, CSTF3, SMARCA5, GUSBP5, IL15, NOAZFP, UBA6-DT, GNRHR, UBA6, UGT2A3, C4orf33, LINC01061, UGT2B11, STAP1,
JADE1, MIR1973, FBXO3, C11orf91, EIF3M, LRIT3, PLK4, HSPA4L, ABHD18, MFSD8, SLC25A31, INTU, SNORA24, SNHG8, NDST3, DEPDC7, HIPK3, LINC00294, MYOZ2, ELMOD2, ANKRD50, UCP1, CLGN, PRRG4, CCDC73,
SRD5A3-AS1, SRD5A3, TMEM165, USP38, MIR1243, CEP170P1, ANXA5, PP12613, SMIM43, CAPRIN1, NAT10, AP1AR, TIFA, FAM241A, TRAM1L1, OSTC, LOC645513, FRMD6-AS2, CISD2, SZRD1, YTHDC1, CENPE, LNX1-AS1, EPHA5-AS1, FAT4,
MIR2054, LMO2, FBXO42, AMBN, GC, MUC7, SEC24B-AS1, CASP6, PLA2G12A, UGT2B4, FDCSP, ODAM, PDCL2, NMU, CLOCK, LINC01216, PCDH10, METTL14, ARLN, FABP2, RPL21P44, ARSJ, KIAA1549L, PGRMC2, MAD2L1,
SPP1, PIGY, PYURF, HERC6, HERC5, NAP1L5, FAM13A-AS1, SCOC, SCOC-AS1, QSER1, RASL11B, ERVMER34-1, LINC01618, AIMP1, NPNT, PPP3CA-DT, TMPRSS11A, TMPRSS11GP, CCNA2, EXOSC9, DAPP1, H2AZ1, LOC256880, MTTP, LAMTOR3,
DNAJB14, ADH7, DDIT4L, TRMT10A, C4orf17, ADH1B, NEUROG2, MIR302D, MIR302A, MIR302B, MIR302C, MIR367, LARP7, ETNPPL, LEF1-AS1, RPL34, UGT2B7, CXCL1, CXCL3, PPBPP2, PPBP, PF4, CXCL5, CXCL6, CXCL8,
CENPC, BDH2, FTLP10, TMPRSS11BNL, TMPRSS11B, RNU6-35P, OPRPN, CABS1, LNX1-AS2, DCK, ALB, JCHAIN, UTP3, ENAM, NKX6-1, CSN2, CSN1S1, CSN1S2BP, HTN1, HTN3, SULT1B1, STATH, FIP1L1, PRR27, PCDH18,
LOC728040, GABRG3, UBE2Q2P16, DUX4L7, PRSS12, ARHGEF3, IBSP, DMP1, NUDT9, PDGFRA, SLC9B2, CETN4P, IL21, BBS12, BBS7, IL2, SPRY1, GRSF1, FGF2, NUDT6, LINC01091, MIR4449, DANCR, SNORA26, CHIC2,
TCP11L1, TBC1D9, USP53, WDFY3-AS2, MGLL, PKD2, HSP90AB3P, TECRL, HSD17B11, GPRIN3, TIGD2, GIMD1, LOC441025, SLC39A8, TMPRSS11D, MIR3684, EIF4E, METAP1, INTS12, ADH1A, ADH4, ADH5, PCNAP1, ZGRF1, COX18,
HES5, CYP2U1, SGMS2, PLCH2, FRMD6, TACR3, PF4V1, CXCL2, AFP, SLC9B1, GK2, NAA11, SEC24B, LINC00616, SLC7A11-AS1, NOCT, PALM2AKAP2, MOB1B, CDS1, SULT1E1, CSN1S2AP, CEP135, CRACD, PDE5A, PRDM5,
LARP1B, HADH, TNIP3, TTC34, MANBA, MMEL1, HERC3, MEPE, CLDN5, SPARCL1, DSPP, LINC00895, SETD7, BLTP1, GSX2, EPGN, DPP10, MIR4451, CXXC4, PPM1K, KLHL8, HSD17B13, PEX26, TUBA8, FREM3,
ADH6, DKK2, SNCA-AS1, MMRN1, PRDM8, CDKL2, RCHY1, ODAPH, THAP6, BMP2K, PAQR3, ANKRD62P1-PARP4P3, SLC4A4, SLC7A11, COL25A1, POU2F2, MCUB, SPINK2, POLR2B, NOA1, ARL9, PAICS, AASDH, PPAT, AFM,
AMTN, UFD1, MIR4251, PRXL2B, PRDM16-DT, ACTRT2, NFKB1, MFAP5, AICDA, RAB33B, KDR, LINC00654, ADAD1, GP1BB, SEPT5-GP1BB, SEPTIN5, MIR4689, PAPSS1, SOWAHB, CLEC4D, CLEC4E, AREG, EMCN, KLHL22, DGCR6L,
MIR1286, RTN4R, MIR5705, NAAA, SDAD1, PPEF2, SCARB2, CXCL9, CXCL10, CXCL11, NUP54, STBD1, ART3, CLEC2D, WDFY3, MIR4450, LOC100506746, C4orf36, SLC10A6, PDHA2, MGARP, NDUFC1, GSTCD, MIR4417, LOC100507053,
ALPK1, MIR551A, PABPC4L, RER1, PEX10, NDST4, PANK4, USO1, FGF5, PCAT4, CCNG2, MRPL1, LINC00987, PZP2P, PZP, A2M-AS1, ANXA3, LINC00989, CD59, LNX1, RASGEF1B, BMP3, CSN3, CLEC1A, CLEC7A,
EGF, CLEC2B, CLEC9A, CLEC12A, KLRF1, CLEC12B, CLEC2A, KLRF2, HOPX, REST, EXOC1, G3BP2, RASSF6, CD69, SCLT1, MRPL40, C22orf39, LINC00575, TMEM150C, ENOPH1, HNRNPDL, HPSE, COQ2, LOC115110, M6PR,
PHC1, UBE2D3, RIMKLB, NPFFR2, LOC284661, RPL22, TBX1, RNF207, EREG, BTC, LINC00612, SYNPO2, KLRC4, MIR648, FLJ41941, KLRC3, ZNF74, SYT14P1, TBCK, RUFY3, LOC374443, RNF150, MAGOHB, TAS2R50, PRR4,
TAS2R13, PRH1, KLRA1P, TAS2R9, TAS2R8, TAS2R7, TAS2R10, TAS2R14, PRH2, STYK1, HSFY1P1, ADH1C, GAB1, STPG2, LEF1, WRAP73, TPRG1L, ANTXR2, CCT8L2, SNCA, SMIM1, KLRD1, GABARAPL1, KLRK1, GFOD3P,
KLRC4-KLRK1, SEPTIN11, CCNI, CNOT6L, TSSK2, ESS2, LINC01134, LINC01346, ICMT, LRRC47, C1orf174, DFFB, CECR2, ATP6V1E1, ANKRD17, MIR3198-1, ABTB2, SPMAP2L, SMR3A, PRKG2, UGT2A2, CLEC1B, LOC644145, CLECL1, MIR575,
ABRAXAS1, GPAT3, MRPS18C, HELQ, PLAC8, TNFRSF14, NDNF, BMPR1B, MIR4761, KCNAB2, PARM1, SCARF2, LOC550113, CHD5, ARHGEF38-IT1, KLRB1, GUCY2C, TAS2R42, CECR3, HDHD5-AS1, TMEM121B, DGCR11, RPL34-DT, SMARCAD1, LINC01094,
THAP9, THAP9-AS1, CCDC27, GSC2, MICAL3, A2M, SMR3B, EPHA5, BID, ELF2, UGT2A1, TAS2R30, ATOH1, PPP3CA, SEC31A, COPS4, LOC440300, GOLGA2P7, ARHGEF16, CDC45, FAM47E-STBD1, KLRG1, FAM13A, A2ML1, TET2,
KLRC1, BANK1, PLBD1, ATF7IP, SHROOM3, TAS2R20, YBX3, PRB3, TAS2R31, MTHFD2L, ADA2, IL17RA, CECR7, MEGF6, DGCR5, PRB4, CXCL13, LINC00499, RAP1GDS1, TMPRSS11F, IGFBP7, KIT, ZNF280A, ZNF280B, HDHD5,
TPTEP1, MORN1, AFF1, USP18, LINC01252, LOC284865, LINC00896, AFG2A, CEP104, OLR1, BCL2L13, LOC388849, ZDHHC8, PDLIM5, TRMT2A, RANBP1, MIR3618, PRAME, LOC648691, LINC01559, LOC100506314, MIR185, COMT, FAM47E, TAS2R46,
SCFD2, DDX12P, GAB4, DGCR2, TMEM52B, FEZ1, LIN54, MIR1306, GGTLC2, POM121L1P, MANSC1, LOH12CR2, PCDH7, MIR614, GPRC5D, TXNRD2, NPHP4, EMP1, PUS3, HYLS1, PATE4, STT3A, ACRV1, PATE2, PATE1,
CHEK1, PATE3, TP73, MIR3167, KIRREL3-AS3, DGCR8, SRP72, IGFBP7-AS1, HNRNPD, DDX47, RPL13AP20, TRPC3, CSMD1, RPUSD4, DDX25, SIRAL1, SRPRA, FOXRED1, MAML3, EI24, DUSP16, GSEC, FAM234B, MIR613, CDKN1B,
SLC25A1, LRP6, TAS2R19, TIRAP, ST3GAL4, CDON, PITPNC1, GPR19, CREBL2, KIRREL3-AS2, HIRA, DCPS, EXD3, GSG1, APOLD1, ARVCF, ADAMTS3, DGCR6, ARHGEF38, HPGDS, TANGO2, TSPAN5, ELOVL6, GNB1L, RTL10,
ADRB3, ADAMTS15, ZBTB44, ST14, XKR3, PPA2, APLP2, NFRKB, TMEM45B, PRDM10-DT, HTR7P1, PRDM10, GOT1L1, CLTCL1, BCL2L14, ZNF703, LOC728024, MIR548G, SENCR, KCNJ1, ANK2, PTPN13, PRB1, NRXN1, PLPBP,
ERLIN2, RAB11FIP1, BRF2, FLI1, ADGRL3, SEC24D, KCNJ5-AS1, SNX19, SPATA19, FBXL17, ARHGAP32, PPM1F, ADGRA2, TOP3B, PCDH11X, SCD5, ADAMTS8, FRAS1, GRIN2B, SERPIND1, LRRC74BNL, P2RX6, THYN1, ACAD8, JAM3,
VPS26B, KCNJ5, PI4KAP1, TMEM191B, POM121L4P, P2RX6P, SLC7A4, LOC401134, BARX2, RIMBP3, CCDC158, YPEL1, HEBP1, LOC642423, SNAP29, CRKL, GLB1L3, NCAPD3, BMS1P20, IGSF9B, MIR4697, TMEM191A, MIR130B, MIR301B, LRRC74B,
CFAP299, KCNU1, UGT2B28, AIFM3, THAP7-AS1, ABCG2, CAMK2D, B3GAT1, GGT3P, HIC2, SDF2L1, TP53AIP1, THAP7, LZTR1, GLB1L2, VPREB1, LOC100128239
